# neutrophil clearance

Organism: Sus scrofa
Source: Gene Ontology annotations
Aspect: biological process
Evidence codes: IEA electronic annotation; ISS sequence or structural similarity

The selective elimination of senescent neutrophils from the body by autoregulatory mechanisms.

Genes annotated directly (3):
- XKR8 (XK related 8): involved in, IEA
- HMGB1 (high mobility group box 1): involved in, ISS
- ANXA1 (annexin A1): involved in, IEA

Identifier: GO:0097350
Parent terms: is a apoptotic cell clearance; part of neutrophil homeostasis
